GO term: vitamin-K-epoxide reductase (warfarin-sensitive) activity
Species: Canis lupus familiaris
Database: Gene Ontology annotations
Description: Catalysis of the reaction: phylloquinol + a protein with a disulfide bond = phylloquinone + a protein with reduced L-cysteine residues.
Identifier: GO:0047057
Parent terms: is a oxidoreductase activity, acting on CH or CH2 groups, disulfide as acceptor
Aspect: molecular function
Evidence codes: IBA biological aspect of ancestor; IEA electronic annotation

Genes annotated directly (2):
- VKORC1 (vitamin K epoxide reductase complex subunit 1): enables, IEA; IBA
- VKORC1L1 (vitamin K epoxide reductase complex subunit 1 like 1): enables, IEA; IBA
